Organism: Homo sapiens
Source: Harmonizome dataset HPO Gene-Disease Associations
Set type: phenotype
Association: gene-phenotype associations by mapping disease genes to disease phenotypes
Measurement: association by data aggregation

Genes (336):
DYM, CHST3, HDAC4, PTCH1, SMARCA2, LMNA, TRIP11, DYNC2H1, SMARCE1, PTCH2, DLX3, LIG4, GABRD, TBC1D24, PCYT1A, PIGL, WNT10B, ALOX12B, VPS13B, TBX2, SPART, MEGF8, PRDM16, SHH, IFT172,
DOCK6, TGFB1, HESX1, TRPV4, TPM2, GDF5, RUNX2, UBE2A, BBS4, SOX9, HPGD, GHR, SMOC1, ARID1A, COL10A1, RECQL4, CHUK, FMR1, PRKAR1A, GRIP1, CUL7, NSUN2, LMBR1, ABCA12, PAPSS2,
KCNJ2, TTC8, CCBE1, BBS10, GNAS, TTC21B, CHN1, SUFU, KDM5C, GPC3, GATA1, FREM2, DYNC1H1, BBS12, MGP, NOTCH2, COL11A2, CD96, ATP7A, ZIC3, FBN1, WRN, PTEN, FBXW4, TNNT3,
MMP13, ADAMTS10, IFT140, SF3B4, RPS6KA3, FGD1, SEMA5A, SNIP1, BCOR, LMX1B, IKBKG, RB1, NIPBL, BPNT2, NOTCH1, SMARCA4, ORC6, ACVR1, ADNP, DHCR7, XYLT1, SEM1, GPC6, SLC26A2, CRLF1,
EVC2, CHRND, H19, DCHS1, RPL26, RBM10, KCNAB2, DPM1, STX16, OFD1, MBD5, MIR17HG, TNNI2, TBX4, MYCN, GPC4, SIX6, TBX15, NEK1, ATR, PHYH, FLNB, ZDHHC15, COL11A1, HDAC8,
COL9A2, COL3A1, KCNJ8, PALB2, CUL4B, FIG4, ASXL1, BBS2, EXT1, ARID1B, NGLY1, LRP4, PDE4D, SETBP1, SULF1, NSD2, GGCX, EOGT, RBBP8, TRPS1, CDT1, MASP1, NDN, WNT5A, FLNA,
KIF22, FGFR1, RAB23, DYNC2I1, BBS7, PUF60, HOXA13, ARL6, FANCC, SLCO2A1, TRIM32, FGFR3, CCNQ, BBS1, INPPL1, SMAD4, NSDHL, RAB3GAP2, KDM6A, PITX1, BBS9, DHODH, IHH, PORCN, COL2A1,
SHOX, JAG1, SEMA3E, TP63, RAB33B, CDKL5, ZMPSTE24, HBA2, SLX4, LTBP2, BTRC, GNAS-AS1, LETM1, CLCN7, ADAMTS2, COMP, MATN3, HYLS1, GJA1, SNRPN, WNT7A, BBS5, P3H1, IFT43, FOXG1,
POC1A, BMPR1B, KIFBP, IDUA, EVC, GLI3, HDAC6, SMC3, BHLHA9, COL9A3, CHRNG, RIPK4, RBM8A, LIFR, RAD21, FANCM, B2M, CTNND2, FANCB, FANCE, AGPS, ROR2, NFIX, CDC6, RAD51C,
CTSK, MMP9, ABCC9, CRKL, EDA, CTC1, KAT6B, SMC1A, TFAP2A, PTHLH, FANCD2, BRCA2, BMP2, TBX5, ERCC4, FANCA, PIGT, IFT122, STAMBP, MIPOL1, DYNC2I2, WDPCP, MAGEL2, PCNT, GSC,
EDA2R, B3GLCT, ESCO2, FAT4, ACAN, DLX5, NELFA, TRAPPC2, RAI1, IFT27, IFT80, ALPL, NTNG1, SOX11, PHF6, CHRNA1, MECP2, SALL4, GNPTAB, C12orf57, FGF10, TWIST1, ARSL, TBCE, FBXL4,
LZTFL1, MKKS, WDR35, FANCL, CHSY1, IRX5, FGFR2, ARHGAP31, RPS19, KMT2D, EIF4A3, SKI, MKS1, CHD7, FAM111A, FANCI, SCARF2, RNU4ATAC, HOXD13, BRIP1, FRAS1, CANT1, ZBTB20, FKBP10, SMARCB1,
CEP290, ORC4, RMRP, ADAMTSL2, NPR2, FANCG, MAPK1, HBA1, DDR2, WDR81, BMP4, DOLK, WDR19, B3GALT6, EZH2, SALL1, SIL1, TBX22, SLC39A13, NOG, KMT2A, SLCO5A1, LBR, ZBTB16, EIF2AK3,
FANCF, RBPJ, TCTN3, GNPAT, MYH3, PIGV, EXT2, AMER1, TBX3, ORC1, BCR

Gene list: aplasia involving bones of the extremities
Link: http://compbio.charite.de/hpoweb/showterm?id=HP:0009825
